Organism: Homo sapiens
Source: Harmonizome dataset ChEA Transcription Factor Targets 2022
Set type: transcription factor
Association: target gene-transcription factor associations from low-throughput or high-throughput transcription factor functional studies
Measurement: association by data aggregation

Genes (74):
CYP1B1, ZNF600, HOXC13, VEGFA, SCARB1, ZNF525, F12, NQO1, SERPINB9, LCOR, CHKB, TP53, COX7A2, C3, MOV10, CHAT, MCM3, TNPO2, OXT, HOXA10, CASP8AP2, PGR, CCNH, AGT, LTA4H,
PTMA, SIRT3, ZNF566, MGAM, BCL2, NMNAT2, EFNA5, TERT, PGRMC1, PELP1, FOS, EFEMP1, ABCG2, ASB16, DGKI, PMPCA, LTF, HRAS, PLEKHA6, CTSD, MRPL36, EBAG9, DCC, OVGP1, TFAP2C,
ENSA, CGN, HSF2BP, RPS16, BCAN, ZNF611, COL1A2, ZNF217, NUP155, SDC3, ZFP36L1, TGFA, AVP, TFF1, PITX2, COMT, BRCA1, CMAS, TRIP10, EIF3C, CNTNAP1, SERPINE1, LCN2, PRL

Gene set: ESR1-15608294-MCF-7-HUMAN
Study: PMID:15608294
